Organism: Drosophila melanogaster
Source: Gene Ontology annotations
Aspect: molecular function
Evidence codes: IBA biological aspect of ancestor

Genes annotated directly (2):
- Pka-R1: enables, IBA
- Pka-R2: enables, IBA

GO term: protein kinase A catalytic subunit binding
Binding to one or both of the catalytic subunits of protein kinase A.
Identifier: GO:0034236
Synonyms: PKA catalytic subunit binding
Parent terms: is a protein kinase binding; is a protein kinase A binding
